Impedance of left arm 23110 raw
Homo sapiens, Enrichr library UK Biobank GWAS v1

Set type: genes mapped to variants associated with a trait
Resource: https://www.ukbiobank.ac.uk/tag/gwas/

Genes (622):
ITGB8, RAB28, RPL6, BDNF, ADAMTS6, NSMCE2, MSX1, DPY19L1, EIF6, ZNF354C, ZNF185, MYEOV, MPDZ, NRSN1, PEAK1, NEGR1, GATA4, TNFRSF11A, ARHGAP21, PRRC2B, EFR3B, RORB, WNK1, OSBPL7, MYO9B,
MAP4K5, TNRC6B, SPRED1, PTCD2, HOXD12, HS6ST3, RPTOR, ADM, LSM3, BOP1, TLE3, SGO1, UQCC3, SERPINA1, ASCC3, ARL2, AP1S1, LRRC8E, CRH, NMT1, UBXN6, COQ8A, COLEC11, POU3F3, CACNB2,
FANCL, BLID, CACNA1D, PHOSPHO1, PPM1J, BSN, UQCC1, RASGRF1, LIN28B, EFEMP1, WDR81, ATP1B2, MOK, SH3PXD2A, AGBL4, IARS1, POU2F1, BCAR1, MCL1, ASXL3, GNPDA2, UBTF, USP35, PAPPA2, HUWE1,
XRN2, LMOD1, CCND1, RALGPS1, WNT1, AMPD3, SLC30A5, MAP2K7, KTN1, ADAM7, MC4R, EIF2S2, CACNA1A, KLHL25, SMAD3, FTO, USP4, ZBTB10, NEDD1, HBEGF, ELP4, FHIT, GATAD2B, SPON2, C3orf18,
FLNA, GLIS1, ADAMTS17, FIP1L1, HLA-DQB1, CACNG1, HAUS6, NAA25, PPP2R5A, DGLUCY, SH3GL1, CCDC92, SURF6, COL1A2, FBXL17, C12orf42, SLA2, SLC30A10, PINX1, CTSW, JDP2, IGFBP3, FOXO6, PHC2, CITED2,
TIMP2, YWHAQ, PCSK5, ARMCX6, CFAP61, STXBP6, JAZF1, MBNL2, KCNK3, INKA2, RBMS1, ZFP64, SLC8A1, ZNF469, CBFA2T3, RBM25, DLGAP4, FOXO3, BCL7C, NMBR, CBX8, NEB, OBSCN, METTL15, TLCD3B,
SOX11, COMMD6, POFUT3, NEK4, DLG1, EVI5, DNAH10OS, ANAPC4, ADAMTSL4, NUDT3, SGCZ, SHE, ACVR2B, SORT1, ZMYM4, NSF, THBS2, PA2G4, ELAVL4, H4C8, GTF2I, R3HCC1L, ZAP70, MSRA, DPF3,
GNB1, FOXJ2, RFTN2, CCN1, IL40, SPSB1, POLR1C, GOLPH3L, FBN2, CCDC33, ZC3H7B, POU6F2, MROH8, LRRC4B, LOXL1, GPC1, ADAMTS14, FAM9B, PLCL1, REEP3, PRDM13, DIP2B, DLGAP1, ITIH3, PGD,
FLG, JUND, SPMIP2, OLA1, PCLO, NCOA7, SREBF2, L3MBTL3, SEC16B, CRHR1, ETF1, ALS2CL, GHR, DPYD, RAP2C, MSL2, ZCRB1, CBFA2T2, NPC1, HHIP, TNKS, GBF1, DELEC1, BCL11B, MIGA1,
MIR1915HG, ENAH, FGFR4, AZGP1, PKD1, PLEC, LYPLAL1, SLC26A8, SLC16A9, CYBRD1, IKZF4, ELOVL3, COBLL1, SEMA6D, CRISPLD2, CADM2, ZNF699, MEF2C, GNA12, MMP14, PARD3, CPZ, BRD10, NRXN1, ATE1,
SLC38A2, ITGB5, ABCC8, MAP2K3, NRBF2, SCAPER, SEMA3D, SERPINH1, PBX4, SKOR2, C16orf95, CNTNAP5, SH2B3, SLC35G2, PCDH17, RBM19, OTUD4, PAFAH1B1, BHLHE22, INSR, HLA-A, DNM2, LIMA1, UPK3B, DNASE1L1,
TNXB, HDAC9, ETAA1, UNCX, CXXC4, PAPPA, PKD2L1, PCDHGA11, SPEG, COL11A1, ADAMTSL3, ERI1, COQ10B, EPB41L4B, KCNN2, CASQ1, PLA2G6, FAN1, CDH9, WIPF1, BNC2, CCDC91, FIGN, GBE1, AXDND1,
PRRX1, MATN2, ANKDD1B, DEPDC5, PRIM1, VIRMA, ME3, GTPBP10, EFNA5, ACAT1, TCF4, ADAMTS8, TMEM18, TMEM182, REST, KLHL40, MTMR11, PPP6R3, SPRY4, HDAC3, ATP13A2, HOXD1, CYP2C19, RPS20, SCARF2,
UQCC2, ERBB4, ERCC6L2, COL2A1, SOAT1, MAPRE2, AFG2B, PHF2, THBS3, ADPRHL1, TDRKH, TIPIN, LEPR, TEAD1, NT5DC1, ETV6, KCNH2, AOC1, FGF11, ABL1, OPHN1, RP1L1, RTL9, RHOBTB1, HNRNPD,
RNF185, MACF1, GIPR, ALKAL2, PIN1, HIVEP1, CPS1, NPAS2, PCGF5, GPRC5B, HLA-B, ADAMTS3, CPNE4, WBP1L, TNP1, DGKB, IQCF3, ZNF536, ZIC3, DIRC3, TBX3, FBXO4, CDC42EP3, TSC22D2, RPS10,
TP63, DCHS1, KLF6, MEF2D, ZC3H4, DCDC1, NUCB2, SMOC1, TFAP2B, CMKLR2, EBF1, CSH1, ACACA, CYSTM1, TBX15, ZNF629, LRBA, GCKR, PTPN13, ZFAT, HEATR3, GABRA3, ERC2, GNAQ, PIP5K1A,
LINC01549, PTBP2, KPNA3, GAB2, ETV5, DAAM2, RPS6KA5, PCDH10, LTBP1, IFT140, HOXC5, HFE, ARL15, C19orf73, CCND3, KANSL1, NR3C2, IPO9, TSPAN9, ABHD17C, MAFF, PDE1A, LRRC53, GON4L, FOXK1,
TEX10, GALR1, SCAND1, BICD2, CEP120, UNC79, VGLL4, GPR26, UBE2D3, RMI1, TEF, VCAN, MLXIPL, SORCS3, RC3H1, RNF144B, GPR52, AIFM1, JPH2, ADAMTS10, SNRPD2, FDFT1, COMT, CASZ1, PIP4K2A,
TSPAN3, FBN1, POC5, GMDS, ZNF503, ZNF800, BARHL2, TRPM3, IGF2, SKAP1, ANKRD31, ZBTB46, RHCG, RELN, CADM1, THSD4, TMEM204, IRS1, CDC42BPA, LNX1, POGLUT3, CYP7A1, RABGAP1L, RPS10-NUDT3, JADE2,
OGN, ZNRF3, MKI67, LRFN2, LEPROT, WNT7A, THBS4, DIO2, FUBP1, RNF180, PGPEP1L, LHX3, OLFM2, BRD9, DOCK3, RUVBL1, ZSCAN2, COL8A2, MACROH2A1, ROR2, HOXC6, XKR6, LRRC37A2, SRP54, QARS,
RBBP6, KIF1B, CALD1, DKK3, RYK, APPL2, AP3D1, TCEAL2, KDM1B, PASK, PNPLA2, IFT56, PTOV1, ERP27, ZBTB9, PRR14L, SEMA3A, MAPT, PSMA5, SLF2, STAG1, WDR20, SYTL4, PIGU, MAP2K5,
NOC3L, CCKAR, PSMD2, HAS1, CREB3L2, IGF1, FABP2, FOXP1, CAST, CMIP, IQCN, ANTXR1, TSFM, LINGO2, COL9A3, STAU2, TACR3, AKR1C4, MFHAS1, FER, GNL3, F8, PAX3, MMP16, FBXO21,
ADRA1B, CCDC13, MST1R, HOXA13, VPS41, RALYL, MCTP2, IL6R, ASXL2, APOL3, GRB10, KCNQ1, BLK, EIF5A2, TP53, GRID1, SLIT3, TET1, KLF14, SPINT2, CD2AP, POM121C, TMED7, ACAN, PRKAR2A,
PJA1, CHM, CSGALNACT2, SMAD6, NPEPPS, QRICH1, PPARG, MTCL3, DLEU7, DAGLB, KLHL3, FOXF1, SEMA3F, CABCOCO1, HCRTR2, MYOT, LEF1, PEPD, COX7A2L, AHSP, ROR1, PPARD, OMD, FAM13A, TLN2,
DOC2A, ZNF652, RIN3, CACNA1S, AKNA, BABAM2, LZTS1, COL5A2, CENPW, PCDH7, BANK1, UNC5D, CYLD, CNTLN, PCTP, HLX, NEK6, EFEMP2, GANAB, NF1, SMARCAD1, PXDN
